Organism: Schizosaccharomyces pombe
Source: PomBase single-locus phenotype annotations

Genes whose perturbation gives this phenotype (2):
- ste13 (DExD/H-box ATP-dependent RNA helicase DHH1): ste13delta (deletion, microscopy) PMID:41298081
- dni2 (claudin-like protein Dni2): dni2-deltaCT (partial_amino_acid_deletion, Not assayed or wild type, Western blot assay) PMID:29134248; dni2-C74SC85S (amino_acid_mutation, Not assayed or wild type, Western blot assay) PMID:29134248; dni2-C85S (amino_acid_mutation, Not assayed or wild type, Western blot assay) PMID:29134248; 1 more

Phenotype: decreased protein level during mating
A cell phenotype in which the amount of protein measured in a cell during mating is lower than normal. Total protein or a specific protein may be affected.
Identifier: FYPO:0006541
Synonyms: decreased protein level during conjugation with cellular fusion; reduced protein level during mating
Parent terms: is a decreased protein level
